Set: REACTOME_HEME_DEGRADATION
Species: Mus musculus
Database: MSigDB 2026.2.Mm, Reactome pathways
Description: Heme degradation
Exact source: R-MMU-189483

Members (14):
Abcc1 Abcc2 Alb Blvra Blvrb Fabp1 Gsta3 Hmox1 Hmox2 Slco1b2 Slco2b1 Ugt1a1 Ugt1a2 Ugt1a5
